# dna-directed rna polymerase ii, holoenzyme

Organism: Homo sapiens
Source: Harmonizome dataset COMPARTMENTS Curated Protein Localization Evidence Scores
Set type: cellular component
Association: protein-cellular component associations by integrating evidence from manual literature curation
Measurement: association by literature curation

Large protein complex composed of the RNA polymerase core complex and a variety of other proteins including transcription factor complexes TFIIA, D, E, F, and H which are required for promoter recognition, and the Mediator subcomplex. Catalyzes the synthesis of eukaryotic pre-mRNA. (Gene Ontology, GO_0016591)

Genes (89):
TAF9B, POLR2C, POLR2A, POLR2F, POLR2G, POLR2D, POLR2E, PEX2, TBP, CTR9, PPARGC1A, CDC73, KAT2A, TAF5L, RPRD2, CCNH, RPRD1B, POLR2B, POLR2L, SKIC8, PAF1, TAF10, TAF11, TAF12, TAF13,
RECQL5, TAF8, MNAT1, RTF1, SUPT3H, CDK7, POLR2J, POLR2K, POLR2H, POLR2I, RPRD1A, MMS19, TAF7, TRRAP, TBPL1, LEO1, ERCC3, URI1, TADA3, ERCC2, MYO6, RPAP2, GTF2H4, GTF2H1, GTF2H2,
GTF2H3, GCOM1, TAF6, TAF4, TAF2, TAF5, TAF9, TAF3, ELP4, TAF1, INTS10, INTS9, GTF2A2, GTF2A1, INTS12, INTS11, ELP3, INTS6, INTS7, INTS4, GTF2F1, INTS1, INTS2, ELP1, INTS3,
INTS8, INTS5, ELP2, TAF1L, SEM1, CCNC, GTF2E2, GTF2A1L, ERCC1, ERCC4, TAF7L, ZNF768, GTF2F2, TAF4B
